Organism: Mus musculus (genes given as human orthologs)
Source: Harmonizome dataset MPO Gene-Phenotype Associations
Set type: phenotype
Association: gene-phenotype associations from phenotyping studies of knockout mice
Measurement: association by various assays depending on phenotype

Genes (84):
- SIRT1 (sirtuin 1)
- NPR3 (natriuretic peptide receptor 3)
- AGTR1 (angiotensin II receptor type 1)
- SCD (stearoyl-CoA desaturase)
- VAMP8 (vesicle associated membrane protein 8)
- USH1C (USH1 protein network component harmonin)
- CTSA (cathepsin A)
- FXYD4 (FXYD domain containing ion transport regulator 4)
- TAOK2 (TAO kinase 2)
- MARK4 (microtubule affinity regulating kinase 4)
- AQP2 (aquaporin 2)
- KCNJ1 (potassium inwardly rectifying channel subfamily J member 1)
- SLC2A9 (solute carrier family 2 member 9)
- FOXA2 (forkhead box A2)
- PPARG (peroxisome proliferator activated receptor gamma)
- PDSS2 (decaprenyl diphosphate synthase subunit 2)
- SLC14A1 (solute carrier family 14 member 1 (Kidd blood group))
- TGFB1 (transforming growth factor beta 1)
- PSAP (prosaposin)
- CCR5 (C-C motif chemokine receptor 5)
- VDR (vitamin D receptor)
- GLIS2 (GLIS family zinc finger 2)
- AVPR2 (arginine vasopressin receptor 2)
- GRIN1 (glutamate ionotropic receptor NMDA type subunit 1)
- LCLAT1 (lysocardiolipin acyltransferase 1)
- CCL3L3 (C-C motif chemokine ligand 3 like 3)
- CDK4 (cyclin dependent kinase 4)
- SLC14A2 (solute carrier family 14 member 2)
- HPRT1 (hypoxanthine phosphoribosyltransferase 1)
- CRH (corticotropin releasing hormone)
- TRPV5 (transient receptor potential cation channel subfamily V member 5)
- NPY2R (neuropeptide Y receptor Y2)
- GFRA2 (GDNF family receptor alpha 2)
- AKR1B1 (aldo-keto reductase family 1 member B)
- POMC (proopiomelanocortin)
- MCHR1 (melanin concentrating hormone receptor 1)
- DRD2 (dopamine receptor D2)
- GDF15 (growth differentiation factor 15)
- CCR2 (C-C motif chemokine receptor 2)
- NPY1R (neuropeptide Y receptor Y1)
- REN (renin)
- TRPV1 (transient receptor potential cation channel subfamily V member 1)
- SLC16A10 (solute carrier family 16 member 10)
- SLC6A1 (solute carrier family 6 member 1)
- SCARB2 (scavenger receptor class B member 2)
- NPY4R (neuropeptide Y receptor Y4)
- FAAH (fatty acid amide hydrolase)
- LEPR (leptin receptor)
- UNC79 (unc-79 subunit of NALCN channel complex)
- AGTR2 (angiotensin II receptor type 2)
- MYO7A (myosin VIIA)
- EPM2A (EPM2A glucan phosphatase, laforin)
- AGPAT2 (1-acylglycerol-3-phosphate O-acyltransferase 2)
- UMOD (uromodulin)
- AQP3 (aquaporin 3 (Gill blood group))
- MTSS1 (MTSS I-BAR domain containing 1)
- CCL13 (C-C motif chemokine ligand 13)
- SLC5A2 (solute carrier family 5 member 2)
- INS (insulin)
- NOS1 (nitric oxide synthase 1)
- APOE (apolipoprotein E)
- ACE (angiotensin I converting enzyme)
- HTR1B (5-hydroxytryptamine receptor 1B)
- NEDD4L (NEDD4 like E3 ubiquitin protein ligase)
- HIF1AN (hypoxia inducible factor 1 subunit alpha inhibitor)
- AGT (angiotensinogen)
- CD63 (CD63 molecule)
- CHRM3 (cholinergic receptor muscarinic 3)
- LEPROT (leptin receptor overlapping transcript)
- SCTR (secretin receptor)
- ATP6V0A4 (ATPase H+ transporting V0 subunit a4)
- SLC29A1 (solute carrier family 29 member 1 (Augustine blood group))
- IRS2 (insulin receptor substrate 2)
- CLN3 (CLN3 lysosomal/endosomal transmembrane protein, battenin)
- UNC5C (unc-5 netrin receptor C)
- ADCY6 (adenylate cyclase 6)
- APRT (adenine phosphoribosyltransferase)
- CCKBR (cholecystokinin B receptor)
- AVP (arginine vasopressin)
- SLC12A1 (solute carrier family 12 member 1)
- ITPR3 (inositol 1,4,5-trisphosphate receptor type 3)
- UOX (urate oxidase (pseudogene))
- NR1H4 (nuclear receptor subfamily 1 group H member 4)
- EPS8 (EGFR pathway substrate 8, signaling adaptor)

Gene set: increased fluid intake
increase in the total amount of fluid taken in over time when compared to the normal state (Mammalian Phenotype Ontology, MP_0011941)
Link: http://www.informatics.jax.org/searches/Phat.cgi?id=MP:0011941
